Organism: Homo sapiens
Source: TransmiR v3, ChIP-seq

Level 1: binding at a predicted promoter (106):
- hsa-mir-5690
- hsa-mir-10401
- hsa-mir-3190
- hsa-mir-3180-1
- hsa-mir-3178
- hsa-mir-639
- hsa-mir-106b
- hsa-mir-1302-10
- hsa-mir-10396b
- hsa-mir-219a-1
- hsa-mir-6516
- hsa-mir-26b
- hsa-mir-9903
- hsa-mir-320a
- hsa-mir-12122
- hsa-mir-6724-3
- hsa-mir-5188
- hsa-mir-718
- hsa-mir-3648-2
- hsa-mir-12136
- hsa-mir-6796
- hsa-mir-6777
- hsa-mir-6859-2
- hsa-mir-1538
- hsa-mir-5584
- hsa-mir-6724-4
- hsa-mir-10392
- hsa-mir-1200
- hsa-mir-3180-3
- hsa-mir-548o
- hsa-mir-3679
- hsa-mir-1234
- hsa-mir-190a
- hsa-mir-4726
- hsa-mir-12127
- hsa-mir-1302-2
- hsa-let-7f-1
- hsa-mir-4304
- hsa-mir-6132
- hsa-mir-6741
- hsa-mir-6782
- hsa-mir-661
- hsa-mir-922
- hsa-mir-4484
- hsa-mir-583
- hsa-mir-1183
- hsa-mir-663a
- hsa-mir-6787
- hsa-mir-4732
- hsa-mir-4522
- hsa-mir-6504
- hsa-mir-4745
- hsa-mir-7155
- hsa-mir-4672
- hsa-mir-505
- hsa-mir-6511a-2
- hsa-mir-6724-2
- hsa-mir-1225
- hsa-mir-6798
- hsa-mir-3648-1
- hsa-let-7a-1
- hsa-mir-6743
- hsa-mir-6728
- hsa-mir-3200
- hsa-mir-3180-5
- hsa-mir-11401
- hsa-mir-5194
- hsa-mir-3180-2
- hsa-mir-4515
- hsa-mir-6770-2
- hsa-mir-1199
- hsa-mir-4252
- hsa-mir-6724-1
- hsa-mir-5787
- hsa-mir-5684
- hsa-mir-3921
- hsa-mir-564
- hsa-mir-93
- hsa-let-7d
- hsa-mir-612
- hsa-mir-5004
- hsa-mir-4677
- hsa-mir-7854
- hsa-mir-4660
- hsa-mir-550a-1
- hsa-mir-12128
- hsa-mir-33b
- hsa-let-7i
- hsa-mir-10396a
- hsa-mir-451a
- hsa-mir-3605
- hsa-mir-636
- hsa-mir-1184-1
- hsa-mir-6755
- hsa-mir-3188
- hsa-mir-1255b-2
- hsa-mir-10399
- hsa-mir-1302-3
- hsa-mir-144
- hsa-mir-1303
- hsa-mir-25
- hsa-mir-4734
- hsa-mir-6129
- hsa-mir-3671
- hsa-mir-101-1
- hsa-mir-4804

Level 2: binding at a promoter supported by high-throughput data (178):
hsa-mir-4653, hsa-mir-4749, hsa-mir-6859-3, hsa-mir-4646, hsa-mir-7107, hsa-mir-5001, hsa-mir-6512, hsa-mir-5090, hsa-mir-4467, hsa-mir-30c-1, hsa-mir-3618, hsa-mir-939, hsa-mir-3177, hsa-mir-1227, hsa-mir-3684, hsa-mir-6125, hsa-mir-6511b-1, hsa-mir-6850, hsa-mir-103a-1, hsa-mir-4774, hsa-mir-5706, hsa-mir-4668, hsa-mir-1914, hsa-mir-5695, hsa-mir-210,
hsa-mir-1273h, hsa-mir-4470, hsa-mir-607, hsa-mir-6865, hsa-mir-4639, hsa-mir-3680-2, hsa-mir-6734, hsa-mir-6770-1, hsa-mir-1302-5, hsa-mir-4644, hsa-mir-3620, hsa-mir-4761, hsa-mir-1229, hsa-mir-635, hsa-mir-558, hsa-mir-3137, hsa-mir-29b-2, hsa-mir-3199-2, hsa-mir-3121, hsa-mir-30d, hsa-mir-30e, hsa-mir-1908, hsa-mir-6803, hsa-mir-7976, hsa-mir-6836,
hsa-mir-4512, hsa-mir-3614, hsa-mir-1306, hsa-mir-7974, hsa-mir-6882, hsa-mir-6866, hsa-mir-3115, hsa-mir-101-2, hsa-mir-3917, hsa-mir-6830, hsa-mir-1226, hsa-mir-590, hsa-mir-1278, hsa-mir-19a, hsa-mir-29c, hsa-mir-4658, hsa-mir-6070, hsa-mir-5581, hsa-mir-4498, hsa-mir-6769a, hsa-mir-4422, hsa-mir-6849, hsa-mir-4663, hsa-mir-5585, hsa-mir-33a,
hsa-mir-6816, hsa-mir-3651, hsa-mir-6767, hsa-mir-6845, hsa-mir-877, hsa-mir-6848, hsa-mir-18a, hsa-mir-5697, hsa-mir-1302-11, hsa-mir-6748, hsa-mir-6859-1, hsa-mir-4755, hsa-mir-647, hsa-mir-20a, hsa-mir-3922, hsa-mir-1273c, hsa-mir-4444-1, hsa-mir-6759, hsa-mir-628, hsa-mir-5096, hsa-mir-593, hsa-mir-664b, hsa-mir-3138, hsa-mir-640, hsa-mir-301b,
hsa-mir-4292, hsa-mir-4651, hsa-mir-574, hsa-mir-130b, hsa-mir-378a, hsa-mir-6739, hsa-mir-7161, hsa-mir-762, hsa-mir-6835, hsa-mir-6775, hsa-mir-765, hsa-mir-591, hsa-mir-548a-3, hsa-mir-3150a, hsa-mir-6864, hsa-mir-3662, hsa-mir-6802, hsa-mir-4448, hsa-mir-4519, hsa-mir-648, hsa-mir-3128, hsa-mir-126, hsa-mir-5091, hsa-mir-664a, hsa-mir-6804,
hsa-mir-4738, hsa-mir-6124, hsa-mir-1296, hsa-mir-6508, hsa-mir-6740, hsa-mir-185, hsa-mir-92a-1, hsa-mir-6855, hsa-mir-4315-2, hsa-mir-576, hsa-mir-30b, hsa-mir-6772, hsa-mir-4633, hsa-mir-4666a, hsa-mir-3163, hsa-mir-6736, hsa-mir-6079, hsa-mir-6789, hsa-mir-1238, hsa-mir-6881, hsa-mir-4779, hsa-mir-1825, hsa-mir-6514, hsa-mir-17, hsa-mir-937,
hsa-mir-4657, hsa-mir-3942, hsa-mir-1273d, hsa-mir-550a-2, hsa-mir-4489, hsa-mir-6861, hsa-mir-1322, hsa-mir-6732, hsa-mir-324, hsa-mir-6776, hsa-mir-548h-3, hsa-mir-4676, hsa-mir-3615, hsa-mir-486-1, hsa-mir-6511a-1, hsa-mir-4688, hsa-mir-4723, hsa-mir-3680-1, hsa-mir-6770-3, hsa-mir-586, hsa-mir-19b-1, hsa-mir-1236, hsa-mir-4485, hsa-mir-7855, hsa-mir-6825,
hsa-mir-1237, hsa-mir-3909, hsa-mir-4315-1

Transcription factor: CCNT2 (cyclin T2)
